Transcription factor: MIXL1 (Mix paired-like homeobox)
Species: Homo sapiens
Database: ChEA3 tissue library, fibroblast
Content: genes co-expressed with the factor in samples of this tissue

Co-expressed genes (300):
GJD2, RBFOX3, AC000367.1, SPATA4, TNFSF13B, SCYL3, AC006509.7, LIPH, HIF3A, EYA1, NEUROD2, ANKS1B, RP11-44M6.3, KAT7, SLITRK5, ARHGEF26, PRRG3, RBM22P2, DNMT3A, PPM1K, ARID3A, CD226, PRRT2, KIAA1210, MARVELD3,
RP11-111M22.2, CYP2B6, FGF12, BMPR1B, TCEANC2, MIX23, FFAR2, PTAFR, TIPE1, MOGAT3, AC005086.2, AC073657.1, RP11-617J18.1, SH2D3A, GPLD1, RNF122, RP3-499B10.3, SPATA17, RSKR, SLC43A2, CACNA1D, LRMDA, ZNF397, DUOX1, CH17-60O17.11,
IGHVII-44-2D, BTBD7P1, BICDL1, CTD-2521M24.4, RSRC1, ZNF268, COMMD4, U2AF1L4, LANCL3, LLNLF-187D8.1, METTL2A, KCNJ3, GCNT3, XKR4, RRN3P3, MED19, TBXT, CACNA1A, ZNF320, TRIM41, RP5-1174J21.1, PER2, PDZD7, CNR2, ERBB3,
KLHL30, APOBEC3D, AC093826.1, CD209, AL691477.1, MSGN1, DAAM1, FAM124A, PTMAP5, ZNF280B, AC006335.11, PDE11A, SIX3, PIGX, ATP12A, SLC35F1, FAXDC2, DNASE1, ZDHHC15, TNFRSF25, SLC36A2, AC069542.1, SFI1, IL5RA, STRIP2,
ZNF891, PLD5, SLITRK4, CHST6, FAM184B, RP11-38O23.4, C10orf67, RAD52, KLHL33, NPM1P40, CD22, MICOS10, AOC4P, RUNDC1, ZNF333, RPL21P112, ZNF570, DPP6, CA5A, APLNR, RP11-34P1.2, RP11-438E8.2, RP5-994D16.11, PRKN, ZNG1E,
GDPGP1, C5AR1, SHOX, AC007347.1, TIMM50, CCDC91, RGS9, NOG, RPSAP48, CCR4, SLC11A1, TRIM72, RP11-334E6.2, LGI1, CTB-159G17.3, KCNJ15, CRPPA, PGBD4, MAFF, ITPRIPL1, TMEM105, SLC26A4, ZNF546, WNT8A, RHOXF2B,
CNKSR2, STK31, SLC29A4, SLC3A1, EFCAB11, KRT16P2, ZBTB8B, ZNF527, RP11-515E23.1, PCDH9, AMER3, FBXL17, FCN1, ZNF506, LHX1, RPS20P1, RGPD3, STAP2, C16orf54, MYH7B, HMGB1P10, RP11-503N18.5, AC090154.1, CCNB3P1, PPM1N,
RPL21P122, ZC3HAV1, ZNF578, COL19A1, MRPS23, HNRNPA1P40, LRRC4C, KBTBD12, BAZ1B, MSR1, DCD, EFR3B, ZC2HC1C, BCDIN3D, CADPS, SHROOM1, AC091304.1, CTD-2031P19.4, RPL41P5, GSTT4, ZYG11A, FBXW10, C2orf92, PCDHB1, LYPD4,
PSKH2, NEK5, DNAJC2, SLC19A3, MIA2, TSLIG3C, DKK4, RAB12, SULT1A1, MYL6P1, GPR83, AC074019.2, LRRC37A, RPS6P20, CATSPERG, METTL16, CCDC182, TMEM68, RBM43, FGF8, RP11-93O17.2, ST8SIA3, PTPN2, GRIN2A, RPS6KL1,
ZBTB20, RP1-34L19.1, RP11-492D6.3, HDHD3, HOXA5, RP11-217O12.1, RP11-451G4.2, GP2, HNRNPA1P54, MS4A2, TMEM266, RP11-570L14.1, AC004953.1, UBTFL9, MTHFD2P1, ATP5MGP2, KCNMB1, ACSL6, ZSWIM1, SERPINB9, ADH6, RP11-231P20.2, AC008759.1, FUT1, CARD8,
ABHD18, RHD, SCN2B, TNFRSF13C, MORN3, AL645728.1, GUSBP3, ELF5, PPIL6, MAST1, HTATSF1P1, FILIP1, RSPH10B2, DCUN1D3, ZBTB8A, TBC1D30, PLD6, HMGN1P14, PRCP, AC008132.13, ZNF70, MTCO1P25, ATP1A4, RP11-113I24.1, PIAS2,
RYR3, RSPH10B, B3GNT7, ITK, CELF4, CLEC4M, RPS6KA5, MACC1, ZC3H8, ELMO1, TTC39C, AC068657.2, MS4A10, EEF1A1P31, BTN3A2, MPZL3, KIF19, CFAP157, LIN52, RPL21P135, ZNF100, CT55, USF1, RP11-154D6.2, GFOD1
